microRNA set: DYNC1LI1
Species: Homo sapiens
Database: miEAA, miRTarBase mature

microRNAs (9):
hsa-miR-1-3p, hsa-miR-30a-5p, hsa-miR-32-3p, hsa-miR-3606-3p, hsa-miR-513a-3p, hsa-miR-513c-3p, hsa-miR-555, hsa-miR-6776-3p, hsa-miR-8485
